# regulation of keratinocyte proliferation

Organism: Homo sapiens
Source: miEAA, miRPathDB GO Biological process mature

microRNAs (6):
hsa-miR-138-5p hsa-miR-182-5p hsa-miR-9-3p hsa-miR-96-5p hsa-miR-203a-3p hsa-miR-9-5p
